Organism: Homo sapiens
Source: ChEA3 tissue library, skin
Content: genes co-expressed with the factor in samples of this tissue

Co-expressed genes (300):
KMT2E, SS18L1, HIPK1, OTUD7A, BCL11B, PCMTD1, PPP4R3A, CH507-9B2.9, FAM135A, POLR2M, TAF1, ATAD2B, FBXW7, TANC1, PLEKHA1, MAP4K5, SIAH1, MBTD1, ZNF273, BRWD3, TMEM168, LRIG2, GATM, NAB1, EPS15,
CPEB2, CLINT1, ID4, CLDN8, PDCD4, CLCN3, TMEM65, DYNC1LI2, CNTNAP3B, N4BP2L1, MAP3K1, CD1A, VPS36, TET3, SRGAP2C, SH3BP2, KIF21A, ZC2HC1A, CA13, ALG13, CLIP4, GIPC2, SPAG16, CLEC2A, TRA2A,
CD1E, PCF11, NEBL, AADACL2, ZRANB2, AFTPH, GLCCI1, RAB14, YTHDC2, PPP3CB, P2RY1, ANKRD46, BTC, MTHFD2L, ARID1B, YPEL2, HAL, USP6, OTUD1, NPY1R, CPEB3, UBE4B, AFF1, P2RY14, RNF149,
RMND5A, GAN, CCDC152, ARGLU1, ITPRID2, HYCC2, PHYHIPL, YTHDC1, ZBTB18, RP11-569G9.7, MAF, TMPRSS11GP, CTDSPL2, NHLRC2, DLG2, ZC3H11A, TPRG1, HEATR5B, L3MBTL4, AXIN2, FAM153B, HOOK3, LRRC1, CDC37L1, MYLK4,
TNFRSF13C, GRIP1, RP11-35D5.4, ARAP2, SMARCA2, PREPL, REST, PANK1, UVSSA, TNFRSF19, TFAP2C, NCOA2, TRIT1, BCL11A, TULP4, RAB6A, SRRM1, ZNF431, CD9, ZNF677, GTF2IP1, HP1BP3, TTC32, SHTN1, GCH1,
NAP1L2, MPP7, KLRA1P, KLRF2, MTND5P26, PPP1R2, CTD-2287O16.1, NFIB, GLB1L3, MBNL2, SMNDC1, ETV3, RAB1A, NHSL1, SLC15A1, ZFAND6, PPM1B, C11orf71, RP11-452N17.1, ZBTB43, ARHGAP12, H3-3A, ZDHHC21, MKRN1, ATF7IP,
GRHL2, ARHGEF35, IKZF5, ENDOU, ZFP14, CLPX, PCDHB4, RCOR3, EGLN1, UBN2, RABGAP1L, RORA, KDM2B, ATP7A, SLC22A3, SLC19A2, IL33, TMEM106B, KLF8, PPP6C, GJA1, MYB, NPTN, XK, RIOX2,
CARD8, PLEKHF2, SLC22A5, CILK1, MARCHF1, SLC49A4, ZNF548, TSPAN13, RTN1, FAM153A, FAM76B, CDC42SE2, RETREG1, AC025335.1, PRKAA1, CUL4A, NDUFA5, MOB1B, NMNAT3, LDLRAD3, LSM14A, KIF13A, CDK13, RERGL, SLC71A3P,
SPOPL, BRD10, ZKSCAN1, USP32P1, RALA, MMD, CHPT1, GLTP, MSL2, CLEC5A, PPM1L, HNRNPH1, CCNT1, DLG5, SRSF2, RP11-504P24.3, FBXO3, TAPT1, RALYL, TIAM1, AP1AR, ACADL, ZC3H6, PSMD5, MIER3,
SOX6, MAT2B, ZNF711, CLK4, HECA, BPIFC, ANKRD62P1, CREBBP, XRN1, RASA2, SMIM14, SLC28A3, RAB3D, ANGPTL5, INSYN2A, EXOSC6, PLA2G4D, SLC16A10, EIF4E, MEAF6, NIPAL1, RABL2A, RNPC3, GRAMD1C, PRRC1,
KRT77, SFT2D2, HACE1, CCL15-CCL14, OARD1, ARL5A, REEP1, ETFBKMT, NCBP3, CLDND1, CTD-2290C23.1, MTATP6P26, CNTD1, MRFAP1L1, CDX4, RELCH, ARPIN, YTHDF2, SCAI, CLIP1, AL928654.7, FGFR2, SIPA1L3, RUNDC3B, SH3D19,
KLF5, ZNF224, PHF10, ITM2A, FEM1B, PGAP1, GPBP1L1, H3-3B, SMARCAD1, ZNF550, PCDHB16, LMBRD2, GABPB2, FAM204A, EPPK1, CLDN16, ZNF418, NFIA, SPRY1, LRIT2, PTGDR, IQANK1, MYO6, LY75, PARG

Transcription factor: ZNF236 (zinc finger protein 236)
